kinetochore
Xenopus tropicalis, Gene Ontology annotations

A multisubunit complex that is located at the centromeric region of DNA and provides an attachment point for the spindle microtubules.

Identifier: GO:0000776
Synonyms: condensed chromosome kinetochore; condensed nuclear chromosome kinetochore
Parent terms: is a intracellular membraneless organelle; is a supramolecular complex; part of condensed chromosome, centromeric region
Child terms with annotated genes: inner kinetochore (2); outer kinetochore (12); RZZ complex (3)
Aspect: cellular component
Evidence codes: IBA biological aspect of ancestor; IEA electronic annotation; ISS sequence or structural similarity

Genes annotated directly (8):
- spc25 (SPC25, NDC80 kinetochore complex component): located in, ISS; IEA
- meaf6 (MYST/Esa1-associated factor 6): located in, ISS; IEA
- anapc16 (anaphase promoting complex subunit 16): located in, ISS
- lrwd1 (leucine-rich repeats and WD repeat domain containing 1): located in, ISS
- ndc80 (NDC80 kinetochore complex component): located in, ISS; IEA
- ska3 (spindle and kinetochore associated complex subunit 3): located in, ISS
- seh1l (SEH1 like nucleoporin): colocalizes with, ISS
- aurkb (aurora kinase B): is active in, ISS; IBA

Genes annotated directly: located in, IEA (9):
- cenpc (centromere protein C)
- cenpe (centromere protein E)
- cenphl (centromere protein H like)
- cenpi (centromere protein I)
- cenpo (centromere protein O)
- cenpt (centromere protein T)
- meikin (meiotic kinetochore factor)
- nsl1 (NSL1, MIS12 kinetochore complex component)
- nuf2 (NDC80 kinetochore complex component NUF2)

Genes annotated directly: located in, IEA | is active in, IBA (6):
bub1 bub1b bub3 cenph knstrn mad1l1

Genes annotated directly: located in, ISS | is active in, IBA (4):
- birc5 (baculoviral IAP repeat containing 5)
- birc5l (baculoviral IAP repeat-containing 5 like)
- gpatch11 (G-patch domain containing 11)
- plk1 (polo like kinase 1)

Genes annotated directly: is active in, IBA (21):
- aurka (aurora kinase A)
- cenpw (centromere protein W)
- ckap5 (cytoskeleton associated protein 5)
- clasp1 (cytoplasmic linker associated protein 1)
- dctn1 (dynactin subunit 1)
- incenp (inner centromere protein)
- mad2l1 (mitotic arrest deficient 2 like 1)
- mtbp (MDM2 binding protein)
- nde1 (nudE neurodevelopment protein 1)
- ndel1 (nudE neurodevelopment protein 1 like 1)
- pafah1b1 (platelet activating factor acetylhydrolase 1b regulatory subunit 1)
- plk2 (polo-like kinase 2)
- plk3 (polo-like kinase 3)
- plk5 (polo like kinase 5 (inactive))
- sgo1 (shugoshin 1)
- sgo2 (shugoshin 2)
- spout1 (SPOUT domain containing methyltransferase 1)
- tex14 (testis expressed 14, intercellular bridge forming factor)
- TGas113e22.1
- ttk (TTK protein kinase)
- znf207 (zinc finger protein 207)

Further genes annotated to more specific terms (10):
- zwilch (zwilch kinetochore protein)
- dsn1 (DSN1 homolog, MIS12 kinetochore complex component)
- spc24 (SPC24, NDC80 kinetochore complex component)
- ska1 (spindle and kinetochore associated complex subunit 1)
- kntc1 (kinetochore associated 1)
- spdl1 (spindle apparatus coiled-coil protein 1)
- mis12 (MIS12 kinetochore complex component)
- zw10 (zw10 kinetochore protein)
- pmf1 (polyamine-modulated factor 1)
- ska2 (spindle and kinetochore associated complex subunit 2)
